Organism: Mus musculus
Source: Gene Ontology annotations
Aspect: biological process
Evidence codes: ISO sequence orthology

Genes annotated directly (1):
- Ptger4 (prostaglandin E receptor 4 (subtype EP4)): involved in, ISO

GO term: positive regulation of chemokinesis
Any process that activates or increases the frequency, rate or extent of chemokinesis.
Identifier: GO:1904367
Synonyms: up regulation of chemokinesis; up-regulation of chemokinesis; upregulation of chemokinesis
Parent terms: is a positive regulation of response to external stimulus; is a regulation of chemokinesis
Regulates: positively regulates chemokinesis
